Organism: Homo sapiens
Source: ChEA3 tissue library, breast
Content: genes co-expressed with the factor in samples of this tissue

Co-expressed genes (300):
CLCP2, OR5BE1P, PHB1P10, RP11-41L14.1, RPSAP71, CTD-2535L24.2, RP11-348M3.6, TGM7, DDX39AP1, AC004985.12, MS4A2, RP1-101G11.2, DCAF13P2, TRIM64DP, OR4F4, EPHB6, FABP12P1, IGHVII-60-1, PGGT1BP2, OR2T29, RP4-775C13.3, NEU2, TRBV5-3, IFNWP15, BRD9P1,
BOD1P2, OR4N5, SYPL2, RP11-61F5.1, DPPA5P2, KPRP, RP5-944M2.4, RP11-48L13.1, AC103564.6, OR5AK1P, RPL12P23, OR5B2, OR5AW1P, RP3-388N15.2, RP11-460E7.9, RP11-342M1.7, OR2AP1, RP11-545E8.1, OR2H4P, OR2A13P, DNMT3L, MED28, RARRES2P5, RP11-583F24.5, DUXAP4,
LCE4A, TEX21P, CLUHP6, OR2T5, RP11-646E18.3, RP11-336N8.1, FAM90A27P, DNAJA1P4, KCNA10, CTD-2623H2.7, GPR101, IGHV3OR16-6, RP11-713C19.1, KRTAP9-1, RP11-736I10.2, OR9A1P, IGKV2D-24, RP11-77G22.2, RP11-118B18.3, ADAMTS7P1, THA1P, KRTAP16-1, FTLP15, RP5-996D20.3, SPDYE20P,
UBFD1P1, IGKV1-35, OR5L2, ACKR5, LMX1A, OR2T2, RHBDL1, AC022210.2, FGFR3P5, PES1P1, OR2AD1P, RP11-176H8.3, ACTRT1, UGT2A3P7, SPATA31D1, RP11-1K3.1, RP11-206P5.2, RP11-655G22.2, RP3-359N14.1, RP11-775L16.1, ZSWIM2, PHB1P1, CCR3, IGKV3D-7, RPL36P18,
ZKSCAN7P1, ZFC3H1, AP000797.1, RP11-738O11.9, KRT128P, KIR3DL1, OR5L1, EFL1P2, FTH1P26, OR5A2, DACT2, RP11-332P22.2, BTNL3, OR1D5, RP11-62G11.1, RP11-12D5.4, GS1-590J6.2, RP3-508D13.1, OR2Q1P, RPL7P51, IGHVIII-25-1, DNM1P32, RP11-659G9.1, RP11-684B2.3, TSR2,
RP11-160C18.4, ANO7L1, OR2X1P, CNOT3, OCM2, VN1R64P, PKHD1, RP11-428P16.2, C3orf22, NGB, RP11-420H19.2, MRPS21P6, RP11-38O23.3, CFC1, FECHP1, RP3-406C18.1, RP11-254A17.1, LCE2C, OR7E90P, NANOGP6, OR6X1, RPS17P17, RP11-440L16.1, RP11-748L13.7, LCE2B,
AC026150.6, VN1R69P, NUTM2HP, AL356289.1, OR1C1, SLC25A15P3, RP11-569D9.5, ATF4P3, AC114760.1, CTD-2033D24.2, ADAM3B, RPL3P9, RP1-197J16.1, RP11-578F21.13, AC002984.2, CTAGE13P, VN1R13P, KPLCE, TXNRD3, SLC6A19, PLET1, MTND4LP31, ACTL6B, IFNWP9, RP11-118N24.2,
RP11-284H12.1, IFNA4, EPX, AC007618.3, CTC-233O10.1, GZMB, TRAV8-5, KRT71, RP11-680G24.1, RP11-179G8.1, CTF2P, RP11-382B18.6, IGHV3-37, SIN3B, CBX1P4, MTND3P24, RP11-430H12.2, PRAMEF7, OR7G2, RPL17P45, PRAMEF32P, AC011515.2, DISP3, RP11-219I21.1, OR10H3,
PSG6, MRPL9P1, GAPDHP31, AC012493.1, SLC39A7, OR5H1, FOXE3, DNAJA1P2, RP4-775C13.2, RP11-419L20.2, FGFRL1, RP11-727A23.8, CCDC188, AC092159.1, RP11-367J7.4, SIGLEC5, SERTM2, DUOXA2, GABRG1, RP11-362B23.1, GSX1, NBPF21P, LCE6A, SRRT, RPSAP64,
AC105342.1, RP11-344G13.2, RPL23AP27, FCAMR, ARL2BPP5, ATG16L2, SAGE4P, IGKV2D-36, RP11-335F8.2, CUBNP2, WBP1LP6, YBX3P1, SLC25A20, AC092638.1, IFNA12P, RBMXL3, IGKV1D-35, RP11-552J9.12, TEX46, TIMM17BP1, OVOL3, RP11-25P11.2, GJC1, RPL31P57, CFTRP2,
SUMO2P19, PRR20C, CHRFAM7A, CYP4F9P, CHCHD3P2, RP6-159A1.2, IGKV2-10, GSG1L2, CICP3, MICC, RP11-805F19.4, AC010240.2, LCE1D, RP11-75A9.3, RP11-428P16.3, RP5-981L23.2, RP11-32A1.2, PLA2G12B, RP11-795F19.5, OR4A17P, AC096649.1, RP11-813B8.1, RP11-134N8.2, VTA1P2, AC093106.6,
LCE2A, CIB3, RP11-453O22.1, OR7E28P, RP11-618M23.1, TCEAL4P1, ARL5C, SHD, GOLGA6A, EVX2, CROCC2, BPI, RP11-467M13.2, PRR20A, PRR20B, PRR20D, PRR20E, OR4A7P, TUBB3P2, DUX4L52, IGHV3-36, IL9RP2, MRPS33P4, GRM1, ZDHHC22

Transcription factor: SCRT2 (scratch family transcriptional repressor 2)
